Organism: Homo sapiens
Source: Harmonizome dataset COSMIC Cell Line Gene CNV Profiles
Set type: cell line
Association: gene-cell line associations by copy number variation of gene across cell lines
Measurement: copy number variation by microarray

High copy number (493):
GZMH, METTL3, RNASE4, MIR1260A, MIR4308, RPGRIP1, TMED8, HNRNPC, NOXRED1, TEP1, PIP4P1, LINC00641, ISM2, CTSG, RNASE1, KLHL33, ZNF219, TOX4, MAPK1IP1L, APEX1, OSGEP, ANGEL1, AHSA1, OR10G3, VASH1,
SOCS4, ZDHHC22, ESRRB, IRF2BPL, SAMD15, CDKN3, TMEM63C, GMFB, RNASE6, LGALS3, NGB, RNASE11, RNASE10, SAMD4A, OR5AU1, PNP, RNASE12, DLGAP5, SALL2, CGRRF1, VIPAS39, WDHD1, GSTZ1, POMT2, TMEM253,
ANG, EDDM3A, OR6S1, EDDM3B, RNASE9, GCH1, ERG28, FBXO34, ADCK1, SNW1, ARHGEF40, ALKBH1, SLIRP-OT1, NDRG2, KTN1-AS1, ATG14, TBPL2, KTN1, SLIRP, RNASE13, GPATCH2L, SUPT16H, FLVCR2, SPTLC2, IFT43,
RNASE8, PELI2, METTL17, SLC39A2, BATF, LINC00520, RAB2B, TPPP2, RPL13AP3, MIR5580, SNORD8, CHD8, TGFB3, JDP2, RNASE7, TTLL5, BMP4, SNORD9, TMED10, STON2, NEK9, KLHDC1, KLHDC2, LINC01588, DNAAF2,
NEMF, RPL36AL, LOC100506499, SOS2, LRR1, DIO2, MIR4307, ARF6, FOS, LINC01599, GTF2A1, RPS29, SEL1L, MGAT2, TSHR, POLE2, ZC2HC1C, MIR548Y, ARC, ADGRB1, MIR4664, LINC00051, ZNF707, SACK1H, SNORA79,
SLURP1, RHPN1, MAPK15, MAFA, RHPN1-AS1, THEM6, TSNARE1, MIR4472-1, ZC3H3, MROH6, LYNX1, PSCA, LINC02878, LYPD2, LOC100288181, TIGD5, LY6D, LY6K, EEF1D, LOC100505718, GFUS, PYCR3, JRK, GSDMD, CCDC166,
NRBP2, ZNF623, GPIHBP1, SCRIB, EPPK1, GLI4, C8orf34, RNU6-31P, TOP1MT, GML, MIR937, ZFP41, PUF60, G2E3, ZNF696, PRDM14, CYP11B1, COMMD5, ZNF517, LY6E-DT, C8orf82, LRRC24, SLCO5A1, PTP4A3, ZNF252P-AS1,
ZNF34, LY6E, GPT, SLC33A2, MROH5, MIR661, LY6S-AS1, LRRC14, PPP1R16A, CDC42P3, RECQL4, ZNF250, TMED10P1, ZNF16, LOC100506071, RPL8, ZNF251, SCFD1, ARHGAP39, COCH, ZNF7, SULF1, ZNF252P, UBE2W, TONSL,
MIR624, AP4S1, PARP10, NCOA2, MIR939, LINC01551, CFL2, LY6H, ADCK5, TMEM70, FOXH1, PRKD1, VPS28, CPSF1, SLC39A4, KIFC2, PLEC, SLC52A2, GPR20, MIR1234, XKR9, SCRT1, LACTB2, ZFTRAF1, ELOC,
TRAM1, FBXL6, CATSPERQ, FOXG1, LY96, EGLN3, LOC286190, STAU2-AS1, TERF1, PI15, BAZ1A, SBSPON, STAU2, SPTSSA, MSC, CPNE3, EYA1, RDH10, MIR548AI, IGBP1P1, HECTD1, EAPP, SNX6, STRN3, TRPA1,
FAM177A1, SRP54, RPL7, LOC392232, REXO1L2P, PPP2R3C, LOC100130301, HNF4G, PEX2, KCNB2, PRORP, MIR2052, PSMA6, ATP6V0D2, RMDN1, JPH1, SLC45A4, FLJ39080, ZFHX4, CNGB3, MIR5681A, ZFHX4-AS1, WWP1, SLC7A13, PSKH2,
MIR5681B, GDAP1, AKAP6, NFKBIA, DTD2, HEATR5A, GPR33, RALGAPA1, BRMS1L, ARHGAP5, PTCSC3, INSM2, LINC00609, NUBPL, ARHGAP5-AS1, IL7, IMPA1, ZFAND1, SNX16, ZC2HC1A, PKIA, NKX2-1, CHMP4C, CNBD1, CHRAC1,
SLC10A5, DENND3, PAX9, NKX2-8, LOC101241902, SFTA3, AGO2, FABP9, MRPS28, FABP4, PMP2, STMN2, HEY1, FABP5, MBIP, FABP12, KCNK9, MIR5708, ZBTB10, TPD52, PAG1, TRAPPC9, SLC25A21, ZNF704, PTK2,
DPPA3, COL22A1, FAM135B, MIR30D, MIR30B, RAD21, MIR3610, UTP23, ST3GAL1, ZFAT-AS1, KHDRBS3, RAD21-AS1, LOC286094, EIF3H, AARD, ZFAT, LINC00536, MED30, HHLA1, SLC30A8, EFR3A, TNFRSF11B, COLEC10, OC90, MAL2,
TAF2, SAMD12-AS1, ENPP2, DSCC1, CCN3, EXT1, MIR5194, ASAP1-IT1, CYRIB, ASAP1, ADCY8, SACK1A, SACK1A-AS1, SAMD12, ZHX2, GSDMC, DERL1, C8orf76, DEPTOR, MIR4663, KLHL38, RNF139, SNTB1, NTAQ1, ZHX1,
FBXO32, TYW2, HAS2, MTBP, ATAD2, HAS2-AS1, TMEM65, NDUFB9, MTSS1, TATDN1, ANXA13, MRPL13, FER1L6-AS1, COL14A1, FAM91A1, SNORA31, ZNF572, SQLE, FER1L6, WASHC5, NSMCE2, TRIB1, CCDC26, LINC00861, SNORA25,
LRATD2, TPTE, TEKT4P2, OR10G2, OR4E2, RNASE3, TRA, TRAV12-1, RNASE2, RNASE2CP, CEP128, DIO2-AS1, NOVA1, NRXN3, LINC00645, LINC00648, PLEKHA2, HTRA4, MDGA2, TM2D2, PCAT1, ADAM9, C8orf33, CYP11B2, GPAA1,
CYC1, RNF5P1, GRINA, WDR97, BOP1, OPLAH, ADAM32, MROH1, EXOSC4, SHARPIN, DGAT1, TACC1, SPATC1, MAF1, HSF1, MIR1206, LSM1, LINC03042, LOC100132891, BAG4, CA3, CA2, E2F5, NPAS3, RBIS,
STAR, CRISPLD1, MIR1208, MIR1205, MIR1207, FGFR1, LRRCC1, ASH2L, EIF4EBP1, PLPP5, CA13, CA1, LETM2, NSD3, ZNF703, BRF2, ADGRA2, ERLIN2, ADRB3, PLPBP, DDHD2, RAB11FIP1, LOC728024, RALYL, GOT1L1,
LINC02912, CCAT1, NDRG1, POU5F1B, SLA, MIR2053, CCN4, HPYR1, DNAAF11, CSMD3, PHF20L1, TMEM71, TRPS1, TG, KCNQ3, SNORD112, MIR1204, PVT1

Low copy number (5):
- ARHGEF3 (Rho guanine nucleotide exchange factor 3)
- SLCO1B3 (solute carrier organic anion transporter family member 1B3)
- LILRA6 (leukocyte immunoglobulin like receptor A6)
- CNTNAP3B (contactin associated protein family member 3B)
- FFAR3 (free fatty acid receptor 3)

Set: PANC-08-13
